Organism: Mus musculus
Source: miEAA, miRBase Pubmed precursor

microRNAs (16):
mmu-mir-301b, mmu-mir-455, mmu-mir-503, mmu-mir-532, mmu-mir-539, mmu-mir-540, mmu-mir-541, mmu-mir-542, mmu-mir-543, mmu-mir-673, mmu-mir-674, mmu-mir-693, mmu-mir-708, mmu-mir-744, mmu-mir-802, mmu-mir-804

microRNA set: 16973894
